foveal hypoplasia 1
Caenorhabditis elegans, Alliance of Genome Resources disease annotations

A retinal disease characterized by foveal hypoplasia with decreased visual acuity, nystagmus and lack of aniridia that has material basis in heterozygous mutation in the PAX6 gene on chromosome 11p13.

Identifier: DOID:0070530
Synonyms: FOVEAL HYPOPLASIA 1 WITH OR WITHOUT ANTERIOR SEGMENT ANOMALIES; foveal hypoplasia 1 with or without anterior segment anomalies and/or cataract; Foveal Hypoplasia and Presenile Cataract Syndrome; Foveal hypoplasia, congenital nystagmus, corneal pannus, and presenile cataracts; foveal hypoplasia, presenile cataract; foveal hypoplasia with or without anterior segment anomalies
Parent terms: is a autosomal dominant disease; is a syndrome; is a corneal dystrophy; is a retinal disease; is a cataract; is a Foveal Hypoplasia
Evidence codes: IEA electronic annotation

Associated genes (1):
- vab-3 (Paired box protein 6 homolog): implicated via orthology, IEA based on PAX6 (Hsa)
